Organism: Pseudomonas aeruginosa PAO1
Source: Gene Ontology annotations
Aspect: biological process
Evidence codes: IEA electronic annotation

Genes annotated directly (1):
- PA3616 (recombination regulator RecX): involved in, IEA

Further genes annotated to more specific terms (1):
recD

GO term: regulation of DNA repair
Any process that modulates the frequency, rate or extent of DNA repair.
Identifier: GO:0006282
Parent terms: is a regulation of DNA metabolic process; is a regulation of cellular response to stress
Regulates: regulates DNA repair
Child terms with annotated genes: negative regulation of DNA repair (1); regulation of double-strand break repair (1)
